Organism: Homo sapiens
Source: Enrichr library Rummagene signatures
Set type: gene sets mined from supplementary tables of open-access papers
Resource: https://rummagene.com/

Labelled up (580):
A2M, AAMDC, ABCA12, ABCC5, ACADM, ACADSB, ACE2, ACP3, ACSL1, ACSL5, ACVR1, ADAM22, ADGRG6, ADGRV1, AGA, AGL, AGR2, AK9, AKAP6, ALCAM, ALDH1A1, ALDH2, ALDH3B2, AMOT, ANK3,
ANKMY2, ANKRA2, ANKRD13A, ANKRD50, ANKS1B, ANO1, ANO10, ANPEP, ANXA6, ANXA9, AP3B1, ARB2A, ARFIP1, ARHGAP28, ARHGAP32, ARHGEF26, ARHGEF6, ASAP3, ASF1A, ATG10, ATP10D, ATP11C, ATP13A4, ATP13A5, ATP6V0A4,
ATP6V1B1, AXIN2, AZGP1, BAZ2B, BBOF1, BBOX1, BBS9, BCL11A, BCL6, BCLAF3, BDH1, BLNK, BLVRA, BPNT1, BST2, BTBD8, BTBD9, C2CD5, CAB39L, CADPS2, CALML5, CAMK2D, CAMKMT, CAPN1, CAPN13,
CAPN7, CAPRIN2, CASP2, CASP3, CASP6, CBR4, CCDC150, CCDC69, CCL22, CCL28, CCN1, CCNG2, CD14, CD82, CDH1, CDKN2AIP, CEACAM1, CEACAM5, CEACAM6, CEACAM7, CEP162, CEP44, CFAP44, CFI, CILK1,
CLCA2, CLCN3, CLDN1, CLDN4, CLU, CMYA5, COBLL1, COG2, COMMD8, COP1, COPB2, CP, CPD, CPLANE1, CRABP2, CREB3L2, CREB3L4, CRIP2, CRISP3, CROT, CSF3R, CTSH, CTSK, CTSO, CUL7,
CXXC5, CYP2J2, CYP39A1, CYP4B1, CYP4X1, DAAM1, DCAF5, DDAH2, DENND2D, DHRS1, DMXL1, DNAJC10, DOCK4, DOCK8, DOP1A, DPP4, DPYD, DSC3, DTNB, DTWD2, DUSP16, EAF2, ECI2, EDEM3, EEA1,
EFEMP1, EFHC1, EFNA3, EGF, EGR1, EIF2AK3, ELAPOR1, ELMOD2, EPB41L4A, EPHA1, EPHB2, EPHB3, EPHX1, ERBB3, ERCC5, ETNK2, EYA2, F2R, FAM120B, FAM120C, FAM135A, FAM171B, FBLN5, FBXO4, FBXO8,
FBXW7, FGFR2, FHDC1, FIGNL1, FLOT1, FLRT3, FMO3, FMO5, FN1, FNBP1L, FOXA1, FRK, FZD4, GAB1, GALM, GALNT1, GALNT3, GALNT7, GAREM1, GATB, GDPD3, GEMIN8, GGT6, GLRX, GLUL,
GM2A, GOLGB1, GPD1L, GPLD1, GPR160, GPRC5B, GRHL1, GRHL3, GSTK1, GTF2H5, GUCY1A1, GUCY1B1, GYG1, H2AC12, H2AJ, HACE1, HCFC2, HDAC5, HEG1, HERC1, HERC3, HFE, HIPK2, HLA-DMA, HNMT,
HOMER1, HOXA4, HSD17B2, HSD17B4, HTATSF1, ID2, IDH1, IFT172, IKZF2, IL1R1, ING2, INSIG1, IQGAP2, IRX3, IRX6, ISLR, JAK2, KCNK2, KCTD3, KIAA0319L, KIAA1217, KIF16B, KIF1B, KITLG, KLF8,
KLHDC3, KLHDC8B, KRT15, KRT4, KYNU, L3MBTL4, LGALS3, LGALSL, LIFR, LIMK2, LMO4, LPAR3, LPCAT3, LPP, LRBA, LRIG1, LRIG2, LRP11, LRRC8B, LRRC8C, LSM10, LTBP1, LURAP1L, MAGED1, MAGED2,
MAGI3, MAML3, MAN1A1, MAN1A2, MANBA, MAP7D2, MAP9, MBNL3, MCEE, MDK, MED23, MFAP3L, MFSD1, MGP, MGST2, MID2, MLLT11, MLLT3, MMAA, MMD, MMUT, MND1, MNS1, MPC1, MPP7,
MPZL2, MREG, MSMB, MTA3, MUC1, MUC15, MYB, MYLIP, MYO6, MYORG, N4BP2, NAALADL2, NAPEPLD, NAV2, NBEA, NCEH1, NCOA1, NDRG2, NEBL, NECAB3, NECTIN4, NEK1, NFKBIZ, NFYB, NHS,
NNT, NPL, NPNT, NR3C2, NRP1, NUCB2, OAZ3, OLFM4, P2RY2, P2RY6, PADI2, PARP9, PBRM1, PCCA, PCDH7, PCDHB2, PCDHB3, PCDHB4, PDCD4, PDE8B, PDZD2, PDZK1IP1, PELI2, PERP, PEX1,
PEX11B, PGBD5, PHF14, PHLDA3, PIK3IP1, PIK3R1, PLA2R1, PLAAT3, PLCB4, PLCG2, PLEKHH2, PLEKHS1, PLPP3, PLRG1, PNPLA3, PNPLA8, POU2F3, PPFIBP2, PPIP5K2, PPM1L, PPP1R3C, PRADC1, PRIMPOL, PRKACA, PRKACB,
PROM1, PROM2, PRXL2A, PSG1, PSG3, PSG4, PSG6, PSG7, PSG8, PSG9, PSTPIP2, PTAFR, PTCHD1, PTGS1, PTPN13, PTPRU, PXYLP1, QKI, QRSL1, RAPGEF2, RCOR3, RDH10, REEP1, RERG, RESF1,
RGL1, RHOBTB3, RIOK2, RIPK4, RMDN2, RNF152, RPS6KA5, RPS6KC1, RRAGD, RREB1, RRP36, RTN4IP1, RUNDC3B, S100A7, S100A7A, S100A7P3, S100A8, S100A9, SAMD9L, SAMHD1, SANBR, SCARA3, SCARB2, SCCPDH, SCD,
SCFD2, SCPEP1, SCYL3, SDC1, SDHAF3, SEC14L4, SEC24D, SELENBP1, SELENOP, SEMA3C, SEMA3E, SEMA4A, SERAC1, SERPINA3, SERPINB6, SESN1, SESN3, SESTD1, SGMS2, SGSM3, SH3YL1, SHPRH, SIDT1, SKAP2, SLC10A7,
SLC12A2, SLC15A1, SLC15A2, SLC16A14, SLC19A2, SLC1A2, SLC24A3, SLC2A10, SLC30A5, SLC31A2, SLC33A1, SLC35D1, SLC37A1, SLC39A7, SLC41A2, SLC45A3, SLC46A3, SLC4A4, SLC4A8, SLC52A3, SLC60A2, SLC66A3, SLC6A2, SLFN11, SLFN13,
SLPI, SMARCA1, SMIM14, SNCAIP, SNX4, SOAT1, SORL1, SORT1, SOS2, SPCS3, SPDEF, SPOPL, SPRY1, SPTSSA, SRBD1, SREBF1, SSBP2, ST6GAL1, ST8SIA1, STAM2, STARD10, STEAP4, STK36, STOM, STX19,
SUCO, SULF2, SULT2B1, SVBP, SVOPL, SWT1, SYT12, TACSTD2, TAF1B, TANK, TARBP1, TAS2R4, TBC1D19, TBC1D32, TC2N, TCEA3, TDRKH, TENT2, TENT5B, TENT5C, TET1, TEX9, TLR3, TLR5, TLR6,
TM4SF1, TMEM131L, TMEM135, TMEM154, TMEM184C, TMEM87B, TMPRSS13, TMPRSS2, TMPRSS4, TNFSF10, TNS1, TOM1L2, TP53INP1, TPD52L1, TPM2, TRAF5, TRAPPC11, TRIB2, TRIM2, TRIM24, TRIM38, TRIM68, TSC22D3, TSHZ2, TSPAN1,
TSPAN13, TSPAN33, TTC39A, TTLL7, UCP2, UFSP2, USP38, VAV3, VGLL1, VPS13D, VTCN1, WASF1, WDR19, WDR41, WDR70, WDR91, WWOX, XRN1, YIPF1, YPEL2, ZBTB41, ZDHHC4, ZFP42, ZFYVE16, ZIC1,
ZNF326, ZNF362, ZNF436, ZNF750, ZNHIT6

Gene list: PMC3781103-pone.0074993.s004.xlsx-468 Pc Vs HER-2 UP-Unnamed 1
Study: PMC3781103
